Organism: Rattus norvegicus
Source: Gene Ontology annotations
Aspect: biological process
Evidence codes: ISO sequence orthology

Genes annotated directly (3):
- Bmp4 (bone morphogenetic protein 4): acts upstream of or within, ISO
- Hoxa3 (homeobox A3): acts upstream of or within, ISO
- Tbx3 (T-box transcription factor 3): acts upstream of or within, ISO

GO term: specification of animal organ position
The regionalization process in which information that determines the correct position at which animal organ primordia are formed is generated and perceived resulting in correct positioning of the new animal organ.
Identifier: GO:0010159
Parent terms: is a regionalization; part of animal organ morphogenesis
